Rapidly Progressive Glomerulonephritis
Homo sapiens, Harmonizome dataset DisGeNET Gene-Disease Associations

Link: https://www.disgenet.org/browser/0/1/0/C0221239
Set type: disease
Association: gene-disease associations curated from genetic association studies
Measurement: genetic association by data aggregation from genome-wide association and other genetic association studies

Genes (18):
ABO BCAM CFH CFP COL4A3 EGF EGFR ELAVL2 FCGR2B HBEGF ICAM1 KLF4 MAP3K5 MPO PYCARD RPS19 VCAM1 VHL
